septin collar
Macaca mulatta, Gene Ontology annotations

A tubular, hourglass-shaped structure composed of highly ordered arrays of septin filaments; in budding yeast cells, the septin collar forms from the initial septin ring by expanding into the daughter cell.

Identifier: GO:0032173
Synonyms: septin hourglass
Parent terms: is a septin cytoskeleton; part of cytoskeleton
Aspect: cellular component
Evidence codes: IEA electronic annotation

Genes annotated directly (1):
- SEPTIN6 (septin 6): located in, IEA
